# HOXA1 (homeobox A1)

Organism: Homo sapiens
Source: ChEA3 tissue library, heart
Content: genes co-expressed with the factor in samples of this tissue

Co-expressed genes (300):
COXFA4L3, SLC5A2, TMEM184A, NKX6-2, AC241377.1, HOATZ, EMG1, ASRGL1, ZNF385C, RPL23AP65, HOXB7, TUBA1C, CALCB, RPL13AP7, NBDY, U47924.6, PAQR7, UGT2B11, FAM161B, SLC6A17, RP11-574K11.31, TEN1-CDK3, GPN1, NUP37, FRG1HP,
ZYG11A, CRB1, VENTX, GPR78, CLVS1, SCG3, TMC7, CFAP92, AC241585.1, KCNK15, ANXA2R, COCH, MNAT1, KCNE5, MSX1, EIF2B2, MED4, MCMDC2, TREH, HOXA9, OR7E12P, KCNE3, ZDHHC4, WNT3, RP11-434D12.1,
OVOL1, CCDC175, BRD3OS, ABCC6P1, SLITRK5, TMEM258, CD72, TCL1B, SNX10, UBE2L3, BMS1, LRRC74B, MACC1, CD99P1, CWC15, TIMM9, OR7E38P, ANKRD18CP, GFER, Z97634.3, RP11-465B22.3, RP3-454G6.2, BICDL2, PCBP2P1, DNMT3L,
RP11-515E23.1, ANKRD19P, EBPL, PRPF18, SLC44A3-AS1, MED6, SERPINB5, FTH1P16, RNF2P1, OR7E14P, DNAAF4, PDXDC1, POLR1H, RAB42, CHRNA5, SRARP, ARHGEF38, EEF2KMT, HSD17B6, RCAN3, DNAAF1, RP11-467J12.4, AC005752.10, RHEX, AKAP17BP,
PLAC8, ATP6AP1L, RAB28P5, ZNF232, OR7E13P, RSRC1, KCTD14, AC007040.11, FLVCR2, PHKG2, UCHL3, TRABD2B, NSFL1C, SLC37A4, TZMP1, CTSE, FAM86EP, SLC25A52, ATP2C2, APOBEC3B, RP11-177B4.1, MANEAL, RNF2, CDX1, FABP7,
PCBP2, SRP54-AS1, PHF24, HOXA10, HAUS5, BRI3BP, DONSON, BEAN1, GDF7, RP11-472I20.5, SHISA6, UPK1A, HOXA3, SCAMP1, ZIC1, DDC, DDX19B, CTXN2, RP11-496H1.1, FRG1JP, LRRC75A, ST13P3, ZNRF1, KCNE2, ZNF286B,
TMPRSS11BNL, GRM3, PIGBOS1, AC245100.1, TMEM265, ATG9B, BPHL, ATP6V0D2, MSH5-SAPCD1, RP11-597A11.4, MMP9, GEMIN6, RPL23AP51, NBEAP1, RP11-64C12.3, APOBEC3A, HOXA7, STRIP1, RIPK4, STPG2, TMEM191A, BMS1P8, RP11-464D20.2, FUT4, ERVK3-1,
RITA1, FAM86C1P, CENPBD1P, MAL2, JMJD8, FAM86B3P, ANKRD20A11P, OR2A20P, AC008132.13, CRISPLD1, USP3, ENHO, TM4SF19, NFATC3, RAB40A, RAET1L, GPR55, ARHGEF19, SIGLEC6, GNPNAT1, PPP1R2P6, SYNE4, PRIM2, IQANK1, ZNF267,
GCSH, PCED1B, KDM4D, C3orf80, SLC12A5, XKR4, GLUD2, RCL1, LRRC37A11P, NUS1P2, IQCH, HNRNPCP2, MRPS31P4, TPBGL, PGA4, BCAS1, PAX9, PPP2R2B, ANOS2P, DPYS, RPS21, RPL13AP6, BCORP1, IL21R, SAPCD1,
AC000095.12, SHISAL2A, EXO5, AC093642.5, ZC3H10, HAUS2, RP11-605P22.1, RP11-402G3.3, IL36RN, OR7E126P, ST13P15, SUGT1, DGCR5, SCEL, RP1, CEACAM20, FAM86HP, GLUD1P6, RP11-128B16.5, RPS10P14, RPL23AP74, PPP1R2, PLA2G4E, SGO1, TICAM2,
RP11-193F5.4, AC131097.4, IMPA1P1, TAT, ANKRD20A9P, CSNK1G1, RP11-643G16.4, PRSS21, FAM187A, BDKRB2, OIP5, RP11-506B6.7, RP11-157L3.6, WDR77, TRGV1, SENP8, GFOD3P, SLX1B, SCGB1A1, SLC25A18, HSD3B1, AC073135.8, CICP6, ALDH3B2, MED8,
TRGV4, RPL7P42, ERLEC1P1, TRPC5OS, ZNF883, RP11-343C2.7, RP5-1059H15.1, NOL12, UBXN8, NYAP2, NRN1L, RPS4Y1, CDR1, MRPL36, TEX21P, RP11-402P6.9, NBEAP3, RP11-497H16.7, TRGV2, ENO4, AC016582.2, CDIPTOSP, DLGAP2, CSAG2, SPRR3
